# calcium ion binding (GO:0005509)

Organism: Saccharomyces cerevisiae
Source: YeastEnrichr library GO Molecular Function 2018
Set type: genes annotated to a Gene Ontology molecular function

Genes (13):
CAM1 CDC31 CMD1 CNB1 GEM1 INP51 INP52 INP53 PEF1 PMR1 SAL1 TMA19 YNR021W
